PRPF6
Homo sapiens, miEAA, NPInter mature

microRNAs (3):
- hsa-miR-149-3p
- hsa-miR-23b-3p
- hsa-miR-1226-3p
